Organism: Homo sapiens
Source: Rat Genome Database disease ontology annotations
Evidence codes: IAGP association of genotype and phenotype; ISS sequence or structural similarity

Genes annotated directly (3):
- CLEC3B (C-type lectin domain family 3 member B): ISS from MouseDO
- MYT1L (myelin transcription factor 1 like): IAGP from ClinVar PMID:25741868
- NFIX (nuclear factor I X): ISS from MouseDO

Disease: Scheuermann's disease
An osteochondrosis that results in abnormal bone growth and curvature located in thoracic vertebral column.
Identifier: DOID:13300
Synonyms: adolescent kyphoses; Adolescent Kyphosis; juvenile kyphoses; Juvenile Kyphosis; juvenile osteochondritis of the spine; juvenile osteochondrosis of Scheurermann
Parent terms: is a kyphosis; is a Spinal Osteochondrosis
